Organism: Danio rerio
Source: Alliance of Genome Resources curated wild-type expression
Aspect: zebrafish anatomy

Genes expressed here (27):
- stab2 (stabilin 2): (Pharyngula:Prim-25, RNA in situ) PMID:19504456
- flt4 (fms related receptor tyrosine kinase 4): (Pharyngula:Prim-5, RNA in situ) PMID:21429985; (Pharyngula:Prim-5, RNA in situ) PMID:16617120; 4 more
- rprma (reprimo, TP53 dependent G2 arrest mediator candidate a): (Hatching:Long-pec, RNA in situ) PMID:28562620; (Larval:Protruding-mouth, RNA in situ) PMID:28562620
- yrk (Yes-related kinase): (Pharyngula:Prim-5, RNA in situ) PMID:19504456
- icam3 (intercellular adhesion molecule 3): (Hatching:Long-pec, RNA in situ) PMID:29777134; (Larval:Protruding-mouth, RNA in situ) PMID:29777134; 2 more
- sulf1 (sulfatase 1): (Hatching:Long-pec, RNA in situ) PMID:20981828; (Hatching:Long-pec, RNA in situ) PMID:23959107
- mcamb (melanoma cell adhesion molecule b): (Pharyngula:Prim-5, RNA in situ)
- rprml (reprimo-like): (Larval:Protruding-mouth, RNA in situ) PMID:28562620
- col4a1 (collagen, type IV, alpha 1): (Larval:Day 4, RNA in situ) PMID:35716957
- col4a2 (collagen, type IV, alpha 2): (Larval:Day 4, RNA in situ) PMID:35716957
- eng (endoglin): (Hatching:Long-pec, RNA in situ) PMID:28530658; (Pharyngula:Prim-5, RNA in situ) PMID:37264878
- hmga2 (high mobility group AT-hook 2): (Hatching:Long-pec, RNA in situ) PMID:34547256; (Larval:Protruding-mouth, RNA in situ) PMID:34547256
- kdr (kinase insert domain receptor (a type III receptor tyrosine kinase)): (Pharyngula:Prim-5, RNA in situ) PMID:16617120
- dab2 (DAB adaptor protein 2): (Pharyngula:Prim-5, RNA in situ) PMID:21429985; (Pharyngula:Prim-25, RNA in situ) PMID:29757409; 1 more
- casp21 (caspase 21, apoptosis-related cysteine peptidase): (Larval:Protruding-mouth, RNA in situ) PMID:29791492; (Hatching:Long-pec, RNA in situ) PMID:29791492
- sulf2a (sulfatase 2a): (Hatching:Long-pec, RNA in situ) PMID:20981828
- sulf2b (sulfatase 2b): (Hatching:Long-pec, RNA in situ) PMID:20981828
- slc34a2aas (solute carrier family 34 member 2a antisense): (Pharyngula:Prim-5, RNA in situ) PMID:28542524; (Larval:Protruding-mouth, RNA in situ) PMID:28542524; 1 more
- cd248b (CD248 molecule, endosialin b): (Hatching:Pec-fin, RNA in situ) PMID:31451113; (Hatching:Long-pec, RNA in situ) PMID:31451113
- fabp4a (fatty acid binding protein 4a): (Pharyngula:Prim-15, RNA in situ) PMID:28443032; (Pharyngula:Prim-25, RNA in situ) PMID:28443032
- she (Src homology 2 domain containing E): (Pharyngula:Prim-5, RNA in situ) PMID:19504456
- rprmb (reprimo, TP53 dependent G2 arrest mediator candidate b): (Hatching:Long-pec, RNA in situ) PMID:28562620; (Larval:Protruding-mouth, RNA in situ) PMID:28562620
- cxcr4a (C-X-C motif chemokine receptor 4a): (Pharyngula:Prim-15, RNA in situ) PMID:21429985
- mt2 (metallothionein 2): (Pharyngula:Prim-5, RNA in situ) PMID:26198291
- mrc1a (mannose receptor, C type 1a): (Pharyngula:Prim-5, RNA in situ) PMID:19504456
- kdrl (kinase insert domain receptor like): (Pharyngula:Prim-25, RNA in situ) PMID:21429983; (Hatching:Long-pec, RNA in situ) PMID:21429983
- emilin2b (elastin microfibril interfacer 2b): (Pharyngula:Prim-5, RNA in situ) PMID:18095348

Structure: primordial hindbrain channel
The paired vessels that run along the lateral walls of the hindbrain and drain into the anterior cardinal veins.
Identifier: ZFA:0001052
Synonyms: medial head vein; PHBC
Parent terms: is a vein; part of cranial blood vessel
